Organism: Homo sapiens
Source: Harmonizome dataset GeneRIF Biological Term Annotations
Set type: biological term
Association: gene-biological term associations from literature-supported statements describing functions of genes
Measurement: association by literature curation

Genes (67):
F2RL3 CRB1 HGF G6PD VEGFA TOMM40 AOC3 IL17A CD14 CETP CFB CXCL10 FLI1 F5 CS CD36 SMPD3 ABCG1 CTSV NOS3 ADA2 IGF1 CFH SMAD3 MMP7
RNU4ATAC NOX1 VWF COL4A1 CXCL9 SERPINF1 APLNR HTRA1 CRP C3 ARMS2 SOD2 PLA2G7 ITGA4 SERPING1 MMP2 HLA-G TLR3 CXCL11 MMP9 ITGB4 FOXH1 STING1 SIRT1 NPPB
AIF1 C2 CTSB CFI ICAM1 ELN VCAM1 F2 APOA1 SELE NFKB1 RNF213 FLVCR2 KCNN4 TGFB1 GLA MTHFR

Gene set: vasculopathy
